GO term: ferritin receptor activity
Species: Xenopus tropicalis
Database: Gene Ontology annotations
Description: Combining with ferritin, and delivering ferritin into the cell via endocytosis.
Identifier: GO:0070287
Synonyms: ferritin complex receptor activity
Parent terms: is a cargo receptor activity
Aspect: molecular function
Evidence codes: IBA biological aspect of ancestor; IEA electronic annotation

Genes annotated directly (1):
- scara5 (scavenger receptor class A member 5): enables, IEA; IBA
